# 3-bromo-7-nitroindazole

Organism: Homo sapiens
Source: DSigDB
Evidence: ChEMBL activity

Targets (3):
- ALOX15 (arachidonate 15-lipoxygenase): Potency 12589.3 nM
- CYP1A2 (cytochrome P450 family 1 subfamily A member 2): AC50 125.89 nM
- CYP3A4 (cytochrome P450 family 3 subfamily A member 4): AC50 12589.2 nM; Potency 12589.3 nM
